Organism: Drosophila melanogaster
Source: Alliance of Genome Resources disease annotations
Evidence codes: IEA electronic annotation

Associated genes (58):
- Adhr (Adh-related): marker via orthology, IEA based on HPGD (Hsa)
- Alp1 (Alkaline phosphatase 1): implicated via orthology, IEA based on ALPI (Hsa)
- Alp10 (Alkaline phosphatase 10): implicated via orthology, IEA based on ALPI (Hsa)
- Alp11 (Alkaline phosphatase 11): implicated via orthology, IEA based on ALPI (Hsa)
- Alp12 (Alkaline phosphatase 12): implicated via orthology, IEA based on ALPI (Hsa)
- Alp2 (Alkaline phosphatase 2): implicated via orthology, IEA based on ALPI (Hsa)
- Alp4 (Alkaline phosphatase 4): implicated via orthology, IEA based on ALPI (Hsa)
- Alp5 (Alkaline phosphatase 5): implicated via orthology, IEA based on ALPI (Hsa)
- Alp6 (Alkaline phosphatase 6): implicated via orthology, IEA based on ALPI (Hsa)
- Alp7 (Alkaline phosphatase 7): implicated via orthology, IEA based on ALPI (Hsa)
- Alp8 (Alkaline phosphatase 8): implicated via orthology, IEA based on ALPI (Hsa)
- Alp9 (Alkaline phosphatase 9): implicated via orthology, IEA based on ALPI (Hsa)
- bbg (big bang): implicated, CEA (P{5'GawB}bbg<B211>) PMID:23378635; CEA (P{EPgy2}bbg<EY02818>|P{5'GawB}bbg<B211>) PMID:23378635; CEA (P{EPgy2}bbg<EY02818>|Df(3L)fz-GS1a) PMID:23378635
- CCAP-R (Crustacean cardioactive peptide receptor): implicated via orthology, IEA based on NPSR1 (Hsa)
- CG18814 (uncharacterized protein): marker via orthology, IEA based on HPGD (Hsa)
- CG4842 (uncharacterized protein): marker via orthology, IEA based on HPGD (Hsa)
- CG6938 (uncharacterized protein): implicated via orthology, IEA based on ANO6 (Hsa)
- CG7560 (uncharacterized protein): implicated via orthology, IEA based on MTHFR (Hsa)
- cora (coracle): implicated, CEA (P{GD1405}unspecified) PMID:23378635
- Fbp2 (Fat body protein 2): marker via orthology, IEA based on HPGD (Hsa)
- GstT1 (Glutathione S transferase T1): implicated via orthology, IEA based on GSTT1 (Hsa)
- GstT2 (Glutathione S transferase T2): implicated via orthology, IEA based on GSTT1 (Hsa)
- GstT3 (Glutathione S transferase T3): implicated via orthology, IEA based on GSTT1 (Hsa)
- GstT4 (Glutathione S transferase T4): implicated via orthology, IEA based on GSTT1 (Hsa)
- Hml (Hemolectin): implicated via orthology, IEA based on Muc2 (Mmu)
- Hsc70-3 (Heat shock protein 70 cognate 3): marker via orthology, IEA based on HSPA5 (Hsa)
- Mvl (Malvolio): implicated via orthology, IEA based on SLC11A1 (Hsa)
- nec (necrotic): implicated via orthology, IEA based on AGT (Hsa)
- Nos (Nitric oxide synthase): marker via orthology, IEA based on Nos2 (Rno)
- Pdh (Photoreceptor dehydrogenase): marker via orthology, IEA based on HPGD (Hsa)
- phu (phurba tashi): implicated via orthology, IEA based on ALPI (Hsa)
- Pi3K59F (Phosphatidylinositol 3-kinase 59F): implicated via orthology, IEA based on pik3c3 (Dre)
- Pvf1 (PDGF- and VEGF-related factor 1): marker via orthology, IEA based on PDGFB (Hsa)
- Rab11 (Rab11): implicated, CEA (P{TRiP.JF02812}unspecified) PMID:25063677; CEA (P{KK108297}unspecified) PMID:25063677; CEA (P{GD11761}unspecified) PMID:25063677
- run (runt): implicated via orthology, IEA based on Runx3 (Mmu)
- RunxA (Runt related A): implicated via orthology, IEA based on Runx3 (Mmu)
- RunxB (Runt related B): implicated via orthology, IEA based on Runx3 (Mmu)
- Sb (Stubble): implicated via orthology, IEA based on Klkb1 (Rno)
- Spn27A (Serpin 27A): implicated via orthology, IEA based on AGT (Hsa)
- Spn28B (Serpin 28B): implicated via orthology, IEA based on AGT (Hsa)
- Spn28Da (Serpin 28Da): implicated via orthology, IEA based on AGT (Hsa)
- Spn28Db (Serpin 28Db): implicated via orthology, IEA based on AGT (Hsa)
- Spn28F (Serpin 28F): implicated via orthology, IEA based on AGT (Hsa)
- Spn31A (Serpin 31A): implicated via orthology, IEA based on AGT (Hsa)
- Spn38F (Serpin 38F): implicated via orthology, IEA based on AGT (Hsa)
- Spn42Dd (Serpin 42Dd): implicated via orthology, IEA based on AGT (Hsa)
- Spn43Aa (Serpin 43Aa): implicated via orthology, IEA based on AGT (Hsa)
- Spn47C (Serpin 47C): implicated via orthology, IEA based on AGT (Hsa)
- Spn53F (Serpin 53F): implicated via orthology, IEA based on AGT (Hsa)
- Spn55B (Serpin 55B): implicated via orthology, IEA based on AGT (Hsa)
- Spn88Ea (Serpin 88Ea): implicated via orthology, IEA based on AGT (Hsa)
- Spn88Eb (Serpin 88Eb): implicated via orthology, IEA based on AGT (Hsa)
- Stat92E (Signal-transducer and activator of transcription protein at 92E): implicated via orthology, IEA based on Stat3 (Mmu)
- Tak1 (TGF-beta activated kinase 1): implicated via orthology, IEA based on Map3k7 (Mmu)
- Takl1 (Tak1-like 1): implicated via orthology, IEA based on Map3k7 (Mmu)
- Tsf2 (Transferrin 2): marker via orthology, IEA based on LTF (Hsa)
- vri (vrille): implicated via orthology, IEA based on Nfil3 (Mmu)
- Xbp1 (X box binding protein-1): implicated via orthology, IEA based on Xbp1 (Mmu)

Further genes annotated to more specific terms (118):
- Akt (Akt kinase)
- arg (arginase)
- Atg16 (Autophagy-related 16)
- ATPsyndelta (ATP synthase, delta subunit)
- blw (bellwether)
- bnl (branchless)
- cact (cactus)
- CAH1 (Carbonic anhydrase 1)
- CAH3 (Carbonic anhydrase 3)
- Cat (Catalase)
- CatB (Catalase B)
- CCKLR-17D1 (Cholecystokinin-like receptor at 17D1)
- CCKLR-17D3 (Cholecystokinin-like receptor at 17D3)
- cd (cardinal)
- CG10226 (uncharacterized protein)
- CG14882 (uncharacterized protein)
- CG34355 (uncharacterized protein)
- CG4630 (uncharacterized protein)
- CG7458 (uncharacterized protein)
- CG7497 (uncharacterized protein)
- CG9701 (uncharacterized protein)
- cnc (cap-n-collar)
- Cyp12a4 (Cytochrome P450 12a4)
- Cyp12a5 (Cytochrome P450 12a5)
- Cyp12b2 (Cytochrome P450 12b2)
- Cyp12c1 (Cytochrome P450 12c1)
- Cyp12d1-d (Cytochrome P450 12d1 distal)
- Cyp12d1-p (Cytochrome P450 12d1 proximal)
- Cyp12e1 (Cytochrome P450 12e1)
- Cyp301a1 (Cytochrome P450 301a1)
- Cyp49a1 (Cytochrome P450 49a1)
- Cyp6a13 (Cytochrome P450 6a13)
- Cyp6a14 (Cytochrome P450 6a14)
- Cyp6a16 (Cytochrome P450 6a16)
- Cyp6a17 (Cytochrome P450 6a17)
- Cyp6a18 (Cytochrome P450 6a18)
- Cyp6a19 (Cytochrome P450 6a19)
- Cyp6a20 (Cytochrome P450 6a20)
- Cyp6a23 (Cytochrome P450 6a23)
- Cyp6a8 (Cytochrome P450 6a8)
- Cyp6a9 (Cytochrome P450 6a9)
- Cyp6d2 (Cytochrome P450 6d2)
- Cyp6d4 (Cytochrome P450 6d4)
- Cyp6g1 (Cytochrome P450 6g1)
- Cyp6g2 (Cytochrome P450 6g2)
- Cyp6v1 (Cytochrome P450 6v1)
- Cyp6w1 (Cytochrome P450 6w1)
- Cyp9b1 (Cytochrome P450 9b1)
- Cyp9b2 (Cytochrome P450 9b2)
- Cyp9c1 (Cytochrome P450 9c1)
- Cyp9f2 (Cytochrome P450 9f2)
- Cyp9f3 (Cytochrome P450 9f3)
- Cyp9h1 (Cytochrome P450 9h1)
- cysu (Curly Su)
- Dh44-R1 (Diuretic hormone 44 receptor 1)
- Dif (Dorsal-related immunity factor)
- dl (dorsal)
- Dsp1 (Dorsal switch protein 1)
- Duox (Dual oxidase)
- Egfr (Epidermal growth factor receptor)
- Eph (Eph receptor tyrosine kinase)
- fab1 (fab1 kinase)
- FoxP (Forkhead box P)
- fw (furrowed)
- Galphai (G protein alpha subunit i)
- gbb (glass bottom boat)
- GlyT (Glycine transporter)
- Gpxl (Glutathione peroxidase-like)
- grn (grain)
- Ho (Heme oxygenase)
- hop (hopscotch)
- Hsf (Heat shock factor)
- Hsp110 (Heat shock protein 110)
- HtrA2 (HTRA2-related serine protease)
- if (inflated)
- IKKbeta (I-kappaB kinase beta)
- InR (Insulin-like receptor)
- knk (knickkopf)
- krz (kurtz)
- List (Lithium-inducible SLC6 transporter)
- Mdr49 (Multi drug resistance 49)
- Mdr50 (Multi drug resistance 50)
- Mdr65 (Multi drug resistance 65)
- Mp (Multiplexin)
- Nach (nach)
- nAChRalpha5 (nicotinic Acetylcholine Receptor alpha5)
- nAChRalpha6 (nicotinic Acetylcholine Receptor alpha6)
- nAChRalpha7 (nicotinic Acetylcholine Receptor alpha7)
- nan (nanchung)
- Octbeta2R (Octopamine beta2 receptor)
- Octbeta3R (Octopamine beta3 receptor)
- Orct (Organic cation transporter)
- polybromo (polybromo)
- ppk (pickpocket)
- ppk12 (pickpocket 12)
- ppk16 (pickpocket 16)
- ppk28 (pickpocket 28)
- ppk8 (pickpocket 8)
- Pvr (PDGF- and VEGF-receptor related)
- Pxd (Peroxidase)
- Rho1 (Rho1)
- rl (rolled)
- SLC22A (SLC22A family member)
- slo (slowpoke)
- spel1 (spellchecker1)
- Spn28Dc (Serpin 28Dc)
- srl (spargel)
- Tace (tace)
- Tehao (tehao)
- Tg (Transglutaminase)
- TkR86C (Tachykinin-like receptor at 86C)
- TkR99D (Tachykinin-like receptor at 99D)
- Tl (Toll)
- Toll-9 (Toll-9)
- Tollo (tollo)
- Ugt302K1 (UDP-glycosyltransferase family 302 member K1)
- Ugt35C1 (UDP-glycosyltransferase family 35 member C1)
- Ugt49B2 (UDP-glycosyltransferase family 49 member B2)

Disease: inflammatory bowel disease
An intestinal disease characterized by inflammation located in all parts of digestive tract.
Identifier: DOID:0050589
Synonyms: inflammatory bowel diseases
Parent terms: is a gastroenteritis; is a intestinal disease
Child terms with annotated genes: colitis (111); inflammatory bowel disease 10 (1); inflammatory bowel disease 12 (1); inflammatory bowel disease 13 (4); Crohn's disease (89); Neonatal Inflammatory Skin and Bowel Disease (2)
